RIMKLB
Homo sapiens, miEAA, miRTarBase mature

microRNAs (26):
- hsa-miR-181b-2-3p
- hsa-miR-181b-3p
- hsa-miR-218-5p
- hsa-miR-3184-3p
- hsa-miR-3691-3p
- hsa-miR-3973
- hsa-miR-4323
- hsa-miR-4420
- hsa-miR-4450
- hsa-miR-4480
- hsa-miR-4667-5p
- hsa-miR-4700-5p
- hsa-miR-4758-3p
- hsa-miR-513b-5p
- hsa-miR-520f-5p
- hsa-miR-520g-3p
- hsa-miR-520h
- hsa-miR-5699-5p
- hsa-miR-593-3p
- hsa-miR-636
- hsa-miR-653-3p
- hsa-miR-6818-3p
- hsa-miR-6857-5p
- hsa-miR-6895-3p
- hsa-miR-8066
- hsa-miR-8089
